microRNA set: DNA polymerase binding
Species: Homo sapiens
Database: miEAA, miRPathDB GO Molecular function mature

microRNAs (9):
hsa-miR-139-5p, hsa-miR-193b-3p, hsa-miR-21-5p, hsa-miR-219a-1-3p, hsa-miR-374c-3p, hsa-miR-505-3p, hsa-miR-571, hsa-miR-626, hsa-miR-6876-3p
